protein-N-terminal asparagine amidohydrolase activity
Rattus norvegicus, Gene Ontology annotations

Catalysis of the reaction: N-terminal L-asparaginyl-[protein] + H+ + H2O = N-terminal L-aspartyl-[protein] + NH4+. This reaction is the deamidation of an N-terminal asparagine residue in a peptide or protein.

Identifier: GO:0008418
Parent terms: is a protein asparagine deamidase activity
Aspect: molecular function
Evidence codes: IEA electronic annotation; ISO sequence orthology

Genes annotated directly (2):
- Ntaq1 (N-terminal glutamine amidase 1): enables, IEA
- Ntan1 (N-terminal asparagine amidase): enables, IEA; ISO
